Organism: Homo sapiens
Source: miEAA, miRTarBase mature

microRNAs (70):
hsa-miR-4307, hsa-miR-4659b-3p, hsa-miR-5582-3p, hsa-miR-4438, hsa-miR-103a-3p, hsa-miR-940, hsa-miR-1260a, hsa-miR-1271-5p, hsa-miR-3672, hsa-miR-4420, hsa-miR-181b-2-3p, hsa-miR-183-3p, hsa-miR-6731-3p, hsa-miR-6875-3p, hsa-miR-411-5p, hsa-miR-1224-3p, hsa-miR-2682-5p, hsa-miR-449c-5p, hsa-miR-1910-3p, hsa-miR-5003-3p, hsa-miR-4482-3p, hsa-miR-4778-3p, hsa-miR-26a-2-3p, hsa-miR-3121-3p, hsa-miR-7150,
hsa-miR-4423-3p, hsa-miR-1251-3p, hsa-miR-7151-3p, hsa-miR-6808-5p, hsa-miR-34b-5p, hsa-miR-203a-3p, hsa-miR-6124, hsa-miR-4790-3p, hsa-miR-8068, hsa-miR-302c-5p, hsa-miR-4329, hsa-miR-182-5p, hsa-miR-676-3p, hsa-miR-7159-3p, hsa-miR-3140-5p, hsa-miR-3156-3p, hsa-miR-181b-3p, hsa-miR-653-3p, hsa-miR-3646, hsa-miR-4524b-3p, hsa-miR-4269, hsa-miR-2355-3p, hsa-miR-129-5p, hsa-miR-5586-3p, hsa-miR-3148,
hsa-miR-885-3p, hsa-miR-1208, hsa-miR-26a-1-3p, hsa-miR-31-3p, hsa-miR-1260b, hsa-miR-96-5p, hsa-miR-6760-3p, hsa-miR-552-5p, hsa-miR-6511a-5p, hsa-miR-100-3p, hsa-miR-4452, hsa-miR-4446-5p, hsa-miR-6864-3p, hsa-miR-873-3p, hsa-miR-3622a-5p, hsa-miR-6715b-5p, hsa-miR-188-3p, hsa-miR-6893-5p, hsa-miR-4659a-3p, hsa-miR-107

microRNA set: GABRB1
